Transcription factor: ZZZ3 (zinc finger ZZ-type containing 3)
Species: Homo sapiens
Database: ChEA3 tissue library, innate immunity
Content: genes co-expressed with the factor in samples of this tissue

Co-expressed genes (299):
NBAS, PBRM1, HECTD1, AGPS, ARFGEF1, PDS5A, NIPBL, SMARCAD1, FRYL, SKIC3, BLTP1, ZBTB37, TMED8, ARID2, ANKRD17, TASOR, NAA35, APPL1, MAN1A2, PPP4R3B, RBL2, NHLRC2, CFAP97, RAD50, POLR2B,
SMCHD1, MYCBP2, BAG4, VPS41, ELP1, CPSF2, NIN, SLMAP, MTR, RAB3GAP2, PTAR1, ARFGEF2, THUMPD1, STT3B, SRBD1, PTCD3, RFC1, RBBP4, ELK4, ATE1, IARS2, STRN, CCDC88A, SP3, QSER1,
ZHX1, PPIP5K2, BIRC6, SLF2, CEP295, LNPEP, CASP8AP2, UHRF2, ZNF644, NARS1, TRUB1, CAPRIN1, RIF1, WRN, CHD9, ACAP2, HELZ, NCOR1, MTREX, UHMK1, ERCC6L2, XPO1, CSDE1, PRPF40A, USP45,
ZNF33B, SCAF11, TTC17, ZSCAN12, BTBD1, MLLT10, DDI2, BRWD1, EEA1, SENP6, USP37, APPBP2, SLC25A46, TMEM192, CNOT1, USP34, MED23, BDP1, EIF4B, ATL2, GABPA, UBR3, ESCO1, PANK3, IREB2,
CEP192, ZFP91, LTN1, ZNF680, VPS50, DNAJC13, NUDT21, RMDN1, GCC2, DPP8, SF3B1, VPS13A, VPS13C, GALNT7, ALMS1, NDUFS1, ZNF518A, SOS2, PARG, JMJD1C, VPS4B, ZBTB44, ROCK1, AGGF1, USP9X,
ATM, SC5D, KIAA1143, UBR5, HERC1, ZBTB33, MTAP, EPB41, MTDH, ZNF148, MAPDA, PEX1, NBPF1, CEP350, MRPL42, DLG1, KIF5B, LCORL, VIRMA, UGGT1, ZYG11B, CAND1, FAM27E3, TOPBP1, ZNF146,
PHF3, FBXO5, TMEM170B, AQR, ICE2, ASCC3, LYRM2, LRBA, SEC23A, ANKHD1, POLK, DNAJC16, IMPACT, ZRANB3, PPP1R12A, RBM15, TTC8, RPE, DIS3L, PRR14L, NNT, PIBF1, MSH3, HOOK3, C2CD5,
DMXL1, MTMR1, BIVM-ERCC5, ATAD2B, CILK1, DBT, UBA2, TNPO1, ZBTB24, ATP11B, BCLAF1, DNAJB14, SPICE1, SECISBP2L, CRYBG3, RANBP2, CCDC66, PRORP, GPATCH2, TAOK1, MYO9A, COPB2, NUFIP2, RANBP6, ZNF254,
TUBGCP5, DENND4C, TMEM245, USF3, RGPD8, ANKIB1, HP1BP3, CLDN12, TRAPPC8, ECT2, TRAK2, DCAF17, UBE4A, ZMYM1, RNGTT, PACRGL, RLIM, TRPM7, ROCK2, RAB11FIP2, ZNF841, ZMYM4, USP33, TBL1XR1, NSFP1,
NUP43, DCAF7, TULP4, SETD2, PUS7L, RBL1, PHC3, WDR7, TRIP11, NSD1, OSBPL8, SCFD1, ZNF451, CLPX, SEL1L, AL109923.1, PAPOLA, SCLT1, MAN2A1, GTF2I, HEATR5B, ZBTB35, IPO7, SLC38A2, ZNF106,
CCNG1, TAF1, RBM27, COG6, CLTC, HEATR5A, USP32, NARS2, SNX13, VPS13D, ZSCAN29, UBE4B, SHQ1, HSPA9, KMT2C, TBCK, U2SURP, MLH3, MBTD1, LMBRD2, PTP4A2, AVL9, MKLN1, AP1AR, TPR,
TRIM44, CUL2, ADAMTS6, HEATR1, SASS6, SMC5, ZNF260, SUDS3, ABCB10, ATG2B, DOCK11, SLC38A1, SEC31A, ZNF253, GPAM, ZNF678, LZIC, RNF14, MED13L, WDR41, NEK4, CNST, PRKDC, WAPL
